GO term: telomerase catalytic core complex
Species: Aspergillus nidulans FGSC A4
Database: Gene Ontology annotations
Description: The minimal catalytic core of telomerase is a ribonucleoprotein complex composed of a catalytic reverse transcriptase subunit and an RNA subunit that provides the template for telomeric DNA addition.
Identifier: GO:0000333
Parent terms: is a telomerase holoenzyme complex; is a transferase complex, transferring phosphorus-containing groups
Aspect: cellular component
Evidence codes: IBA biological aspect of ancestor

Genes annotated directly (1):
- ANIA_03753 (telomerase reverse transcriptase): part of, IBA
